Organism: Nakaseomyces glabratus CBS 138
Source: Gene Ontology annotations
Aspect: biological process
Evidence codes: IEA electronic annotation

Genes annotated directly (1):
- CAGL0I02222g: acts upstream of or within, IEA

GO term: replication fork reversal
Replication fork processing that involves the unwinding of blocked forks to form four-stranded structures resembling Holliday junctions, which are subsequently resolved.
Identifier: GO:0071932
Parent terms: is a replication fork processing
